Gene list: Limited elbow movement
Species: Homo sapiens
Database: Enrichr library DisGeNET
Set type: genes associated with a disease
Resource: https://www.disgenet.org

Genes (10):
SMC1A, RECQL4, PTPN11, SMC3, B3GLCT, COLEC11, HRAS, SALL4, FHL1, COL2A1
